Organism: Mus musculus
Source: Gene Ontology annotations
Aspect: molecular function
Evidence codes: IBA biological aspect of ancestor; IDA direct assay; IEA electronic annotation; IMP mutant phenotype; ISO sequence orthology

Genes annotated directly (5):
- Slc25a5 (solute carrier family 25 (mitochondrial carrier, adenine nucleotide translocator), member 5): enables, IDA PMID:31341297
- Slc25a4 (solute carrier family 25 (mitochondrial carrier, adenine nucleotide translocator), member 4): enables, IDA PMID:31341297
- Ucp2 (uncoupling protein 2 (mitochondrial, proton carrier)): enables, IBA
- Ucp1 (uncoupling protein 1 (mitochondrial, proton carrier)): enables, IDA PMID:12910269; IMP PMID:20416274; IDA PMID:23063128; IBA; 2 more
- Ucp3 (uncoupling protein 3 (mitochondrial, proton carrier)): enables, IMP PMID:10748195; IMP PMID:10748196; ISO

Shown not to apply (1):
- Ucp3 : enables, IMP PMID:11707458; IMP PMID:20363757

GO term: oxidative phosphorylation uncoupler activity
Enables the transfer of protons from mitochondrial intermembrane space into mitochondrial matrix, dissipating the proton gradient across the mitochondrial inner membrane established by the electron transport chain during the oxidative phosphorylation (proton leak). Proton leak uncouples the processes of electron transport/proton generation and ATP synthesis.
Identifier: GO:0017077
Parent terms: is a transmembrane transporter activity
